Organism: Arabidopsis thaliana
Source: Gene Ontology annotations
Aspect: biological process
Evidence codes: IMP mutant phenotype

Genes annotated directly (1):
- AtPOT1a (Nucleic acid-binding, OB-fold-like protein): involved in, IMP PMID:17627276

GO term: positive regulation of telomere maintenance via telomerase
Any process that activates or increases the frequency, rate or extent of the addition of telomeric repeats by telomerase.
Identifier: GO:0032212
Synonyms: up regulation of telomere maintenance via telomerase activity; up-regulation of telomere maintenance via telomerase activity; upregulation of telomere maintenance via telomerase activity
Parent terms: is a regulation of telomere maintenance via telomerase; is a positive regulation of telomere maintenance via telomere lengthening; is a positive regulation of DNA biosynthetic process
Regulates: positively regulates telomere maintenance via telomerase
